# GO0007141 male meiosis i

Organism: Mus musculus
Source: miEAA, miRWalk GO mature

microRNAs (3):
- mmu-miR-149-5p
- mmu-miR-301b-3p
- mmu-miR-7b-5p
